Organism: Homo sapiens
Source: Harmonizome dataset Pathway Commons Protein-Protein Interactions
Set type: interacting protein
Association: protein-protein associations from low-throughput or high-throughput protein-protein interaction data
Measurement: association by data aggregation

Genes (2):
- POU3F2 (POU class 3 homeobox 2)
- POU3F3 (POU class 3 homeobox 3)

Set: SOX11
SRY (sex determining region Y)-box 11. This intronless gene encodes a member of the SOX (SRY-related HMG-box) family of transcription factors involved in the regulation of embryonic development and in the determination of the cell fate. The encoded protein may act as a transcriptional regulator after forming a protein complex with other proteins. The protein may function in the developing nervous system and play a role in tumorigenesis. [provided by RefSeq, Jul 2008] (NCBI Entrez Gene Database, 6664)
Link: http://www.ncbi.nlm.nih.gov/gene/6664
